Organism: Homo sapiens
Source: Enrichr library ClinVar 2025
Set type: genes associated with a disease
Resource: https://www.ncbi.nlm.nih.gov/clinvar/

Genes (9):
CHCHD10 POU1F1 CHMP2B VCP CYLD CCNF GRN SQSTM1 TBK1

Set: FRONTOTEMPORAL DEMENTIA AND/OR AMYOTROPHIC LATERAL SCLEROSIS
